Organism: Escherichia coli K-12
Source: Gene Ontology annotations
Aspect: molecular function
Evidence codes: IBA biological aspect of ancestor; IDA direct assay; IEA electronic annotation; IMP mutant phenotype

Genes annotated directly (6):
- ycfT (inner membrane protein YcfT): enables, IBA
- wcaF (colanic acid biosynthesis acetyltransferase WcaF): enables, IDA PMID:30821147
- maa: enables, IEA
- wcaB (colanic acid biosynthesis acetyltransferase WcaB): enables, IDA PMID:30821147
- wecH: enables, IMP PMID:16936038; IEA; IBA
- lacA: enables, IEA

Further genes annotated to more specific terms (3):
cysE, metA, nhoA

GO term: O-acetyltransferase activity
Catalysis of the transfer of an acetyl group to an oxygen atom on the acceptor molecule.
Identifier: GO:0016413
Parent terms: is a acetyltransferase activity
Child terms with annotated genes: homoserine O-acetyltransferase activity (1); galactoside O-acetyltransferase activity (1); maltose O-acetyltransferase activity (1); L-serine O-acetyltransferase activity (2); N-hydroxyarylamine O-acetyltransferase activity (1)
